# thiamine diphosphate biosynthetic process

Organism: Mus musculus
Source: Gene Ontology annotations
Aspect: biological process
Evidence codes: IBA biological aspect of ancestor; IDA direct assay; IEA electronic annotation; IMP mutant phenotype; ISO sequence orthology

The chemical reactions and pathways resulting in the formation of thiamine diphosphate, a derivative of thiamine (vitamin B1) which acts as a coenzyme in a range of processes including the Krebs cycle.

Genes annotated directly (5):
- Slc19a2 (solute carrier family 19 (thiamine transporter), member 2): involved in, IMP PMID:28665968; IDA PMID:8186267
- Slc19a3 (solute carrier family 19, member 3): involved in, IMP PMID:28665968; IDA PMID:8186267
- Slc25a19 (solute carrier family 25 (mitochondrial thiamine pyrophosphate carrier), member 19): involved in, IDA PMID:17035501; IMP PMID:17035501; IDA PMID:8186267
- Thtpa (thiamine triphosphatase): involved in, IDA PMID:18276586
- Tpk1 (thiamine pyrophosphokinase): involved in, IDA PMID:10567383; IMP PMID:38547260; IEA; IBA; 1 more

Identifier: GO:0009229
Synonyms: thiamin diphosphate biosynthetic process; thiamin pyrophosphate biosynthesis; thiamin pyrophosphate biosynthetic process; thiamine diphosphate anabolism; thiamine diphosphate biosynthesis; thiamine diphosphate formation
Parent terms: is a thiamine diphosphate metabolic process; is a thiamine-containing compound biosynthetic process; is a organophosphate biosynthetic process
